Organism: Pseudomonas aeruginosa PAO1
Source: Gene Ontology annotations
Aspect: biological process
Evidence codes: IMP mutant phenotype

Genes annotated directly (1):
- PA0242 (hypothetical protein): involved in, IMP PMID:27706847

GO term: shikimate catabolic process
The chemical reactions and pathways resulting in the breakdown of shikimate, (3R,4S,5R)--3,4,5-trihydroxycyclohex-1-ene-1-carboxylate, the anion of shikimic acid.
Identifier: GO:0019633
Synonyms: shikimate breakdown; shikimate catabolism; shikimate degradation
Parent terms: is a shikimate metabolic process; is a monocarboxylic acid catabolic process
